oligodendrocyte progenitor proliferation
Homo sapiens, Gene Ontology annotations

The multiplication or reproduction of oligodendrocyte progenitor cells by cell division, resulting in the expansion of their population. Oligodendrocyte progenitors give rise to oligodendrocytes, which form the insulating myelin sheath of axons in the central nervous system.

Identifier: GO:0070444
Synonyms: oligodendrocyte precursor proliferation
Parent terms: is a neural precursor cell proliferation; part of gliogenesis
Aspect: biological process
Evidence codes: IEA electronic annotation; ISS sequence or structural similarity

Genes annotated directly (1):
- MIOS (meiosis regulator for oocyte development): involved in, ISS; IEA
